microRNA set: endoplasmic reticulum chaperone complex (GO:0034663)
Species: Homo sapiens
Database: miEAA, GO Annotations indirect mature

microRNAs (297):
hsa-miR-1-3p, hsa-miR-103a-3p, hsa-miR-105-5p, hsa-miR-106a-3p, hsa-miR-106a-5p, hsa-miR-106b-5p, hsa-miR-107, hsa-miR-1180-5p, hsa-miR-1199-5p, hsa-miR-1200, hsa-miR-1225-3p, hsa-miR-122b-3p, hsa-miR-1233-3p, hsa-miR-1265, hsa-miR-1268a, hsa-miR-1268b, hsa-miR-1273h-5p, hsa-miR-1287-5p, hsa-miR-1296-5p, hsa-miR-1304-5p, hsa-miR-1306-5p, hsa-miR-130a-5p, hsa-miR-1343-3p, hsa-miR-145-3p, hsa-miR-150-5p,
hsa-miR-15a-5p, hsa-miR-15b-5p, hsa-miR-16-5p, hsa-miR-17-5p, hsa-miR-181a-5p, hsa-miR-181b-5p, hsa-miR-181c-5p, hsa-miR-181d-5p, hsa-miR-183-5p, hsa-miR-185-5p, hsa-miR-1909-3p, hsa-miR-193a-3p, hsa-miR-193b-3p, hsa-miR-193b-5p, hsa-miR-195-5p, hsa-miR-196b-3p, hsa-miR-199a-5p, hsa-miR-203b-3p, hsa-miR-2053, hsa-miR-20a-5p, hsa-miR-20b-5p, hsa-miR-21-3p, hsa-miR-218-5p, hsa-miR-221-5p, hsa-miR-23a-3p,
hsa-miR-23b-3p, hsa-miR-23c, hsa-miR-24-3p, hsa-miR-302a-3p, hsa-miR-302b-3p, hsa-miR-302c-3p, hsa-miR-302d-3p, hsa-miR-302e, hsa-miR-3074-5p, hsa-miR-30a-5p, hsa-miR-30b-3p, hsa-miR-30c-1-3p, hsa-miR-30c-2-3p, hsa-miR-3115, hsa-miR-3121-3p, hsa-miR-3122, hsa-miR-3126-5p, hsa-miR-3127-3p, hsa-miR-3130-5p, hsa-miR-3135b, hsa-miR-3140-3p, hsa-miR-3149, hsa-miR-3153, hsa-miR-3170, hsa-miR-3179,
hsa-miR-3185, hsa-miR-3190-3p, hsa-miR-329-5p, hsa-miR-335-5p, hsa-miR-33a-3p, hsa-miR-3529-5p, hsa-miR-3605-5p, hsa-miR-3609, hsa-miR-3622b-5p, hsa-miR-3646, hsa-miR-3652, hsa-miR-365a-3p, hsa-miR-365b-3p, hsa-miR-3663-5p, hsa-miR-3671, hsa-miR-3689a-3p, hsa-miR-3689b-3p, hsa-miR-3689c, hsa-miR-3690, hsa-miR-3714, hsa-miR-372-3p, hsa-miR-373-3p, hsa-miR-376a-5p, hsa-miR-378j, hsa-miR-379-5p,
hsa-miR-383-3p, hsa-miR-384, hsa-miR-3913-5p, hsa-miR-3915, hsa-miR-3919, hsa-miR-3926, hsa-miR-3928-3p, hsa-miR-3929, hsa-miR-3934-5p, hsa-miR-411-5p, hsa-miR-424-5p, hsa-miR-4254, hsa-miR-4262, hsa-miR-4272, hsa-miR-4274, hsa-miR-4284, hsa-miR-4289, hsa-miR-4302, hsa-miR-4306, hsa-miR-4310, hsa-miR-4320, hsa-miR-4324, hsa-miR-4430, hsa-miR-4434, hsa-miR-4436a,
hsa-miR-4446-5p, hsa-miR-4451, hsa-miR-4466, hsa-miR-4478, hsa-miR-4480, hsa-miR-4482-5p, hsa-miR-4491, hsa-miR-450a-1-3p, hsa-miR-450b-5p, hsa-miR-4510, hsa-miR-4516, hsa-miR-4524a-5p, hsa-miR-4524b-5p, hsa-miR-4531, hsa-miR-455-3p, hsa-miR-4635, hsa-miR-4644, hsa-miR-4650-3p, hsa-miR-4653-3p, hsa-miR-4657, hsa-miR-4668-3p, hsa-miR-4680-5p, hsa-miR-4698, hsa-miR-4709-3p, hsa-miR-4716-5p,
hsa-miR-4729, hsa-miR-4731-5p, hsa-miR-4738-3p, hsa-miR-4746-3p, hsa-miR-4752, hsa-miR-4755-5p, hsa-miR-4756-3p, hsa-miR-4764-5p, hsa-miR-4768-5p, hsa-miR-4773, hsa-miR-4775, hsa-miR-4786-5p, hsa-miR-484, hsa-miR-495-3p, hsa-miR-497-5p, hsa-miR-498-5p, hsa-miR-5000-3p, hsa-miR-5006-3p, hsa-miR-503-5p, hsa-miR-506-5p, hsa-miR-5089-5p, hsa-miR-510-3p, hsa-miR-512-3p, hsa-miR-5192, hsa-miR-519d-3p,
hsa-miR-520a-3p, hsa-miR-520b-3p, hsa-miR-520c-3p, hsa-miR-520d-3p, hsa-miR-520e-3p, hsa-miR-520g-3p, hsa-miR-520h, hsa-miR-526b-3p, hsa-miR-539-5p, hsa-miR-543, hsa-miR-544b, hsa-miR-545-3p, hsa-miR-548ac, hsa-miR-548ae-3p, hsa-miR-548ah-3p, hsa-miR-548ah-5p, hsa-miR-548aj-3p, hsa-miR-548am-3p, hsa-miR-548aq-3p, hsa-miR-548as-3p, hsa-miR-548bb-3p, hsa-miR-548d-3p, hsa-miR-548h-3p, hsa-miR-548j-3p, hsa-miR-548s,
hsa-miR-548u, hsa-miR-548x-3p, hsa-miR-548z, hsa-miR-552-3p, hsa-miR-5579-5p, hsa-miR-5581-3p, hsa-miR-5582-3p, hsa-miR-5584-5p, hsa-miR-5589-3p, hsa-miR-5589-5p, hsa-miR-5683, hsa-miR-5688, hsa-miR-5695, hsa-miR-5703, hsa-miR-5705, hsa-miR-574-5p, hsa-miR-584-5p, hsa-miR-585-3p, hsa-miR-590-3p, hsa-miR-597-5p, hsa-miR-6069, hsa-miR-607, hsa-miR-6074, hsa-miR-610, hsa-miR-6127,
hsa-miR-6129, hsa-miR-6130, hsa-miR-6131, hsa-miR-6133, hsa-miR-615-3p, hsa-miR-619-5p, hsa-miR-627-3p, hsa-miR-642a-5p, hsa-miR-644a, hsa-miR-645, hsa-miR-646, hsa-miR-6506-5p, hsa-miR-6507-5p, hsa-miR-6513-5p, hsa-miR-668-3p, hsa-miR-670-3p, hsa-miR-6717-5p, hsa-miR-6731-5p, hsa-miR-6732-5p, hsa-miR-6733-5p, hsa-miR-6739-5p, hsa-miR-675-5p, hsa-miR-6751-3p, hsa-miR-6756-3p, hsa-miR-6779-5p,
hsa-miR-6780a-5p, hsa-miR-6783-3p, hsa-miR-6788-5p, hsa-miR-6798-5p, hsa-miR-6807-5p, hsa-miR-6808-5p, hsa-miR-6818-5p, hsa-miR-6832-3p, hsa-miR-6832-5p, hsa-miR-6833-3p, hsa-miR-6833-5p, hsa-miR-6834-5p, hsa-miR-6838-5p, hsa-miR-6839-5p, hsa-miR-6845-3p, hsa-miR-6855-5p, hsa-miR-6864-5p, hsa-miR-6867-5p, hsa-miR-6872-3p, hsa-miR-6873-3p, hsa-miR-6875-5p, hsa-miR-6878-5p, hsa-miR-6890-5p, hsa-miR-6893-5p, hsa-miR-7-5p,
hsa-miR-7114-3p, hsa-miR-7151-3p, hsa-miR-7152-5p, hsa-miR-7157-5p, hsa-miR-7158-3p, hsa-miR-7161-5p, hsa-miR-7515, hsa-miR-760, hsa-miR-766-3p, hsa-miR-7847-3p, hsa-miR-7853-5p, hsa-miR-7977, hsa-miR-8053, hsa-miR-8063, hsa-miR-8073, hsa-miR-8085, hsa-miR-8087, hsa-miR-887-5p, hsa-miR-93-3p, hsa-miR-93-5p, hsa-miR-935, hsa-miR-940
